Organism: Mus musculus
Source: DoRothEA, low-confidence levels D and E
Confidence scale: A (highest, curated) to E (lowest, predicted from motifs or co-expression)

Confidence E, positive mode of regulation (237):
Zfp560, Arap2, Wdfy2, Rps6kb2, Slc30a7, 1700102P08Rik, Tyw5, Crlf3, Rapgef5, Trim59, Nlrc5, Ccne2, Pon3, Pphln1, Orc6, Hip1r, Lrch4, Zfp276, Slc5a9, Gprin3, Snx14, Crygs, Hells, Capza1, Fkbp11,
Srsf2, Mtg1, Sapcd1, Dennd2d, Slc38a9, Stim2, Prpf39, Arhgef1, Atad5, Mgat4a, Fancd2, Pabpc1l, Resf1, Lat, Ica1, Wdr62, Cnot9, Mitd1, Garin1a, Zc3h11a, Myo5c, Slc71a2, Fanci, Nup50l, Cdk5rap3,
Traf3ip3, Vcpkmt, Gnl3, Wdr37, Atxn3, Bcl2l15, Stk38, Pan3, Osbpl3, Clec2e, Clec2h, Tepsin, B4galnt2, Kdm4c, Clec2g, Cdk5r1, Cpsf4, Atp13a1, Sft2d1, Coasy, Ciao2a, Parp12, Cdk11b, Ovgp1, Prkd2,
Ankhd1, Trib2, Gphr, Bora, Def6, Dmtf1, Gbp5, Atp6v1c2, Nek8, Bid, Sema4d, Txk, Adam10, Septin8, Lig1, Kntc1, Tyk2, Rap2c, Tsen54, Neto2, Slc25a13, Epha1, Tecpr1, Ubxn8, Ttc13,
Casp2, Nbeal2, Cndp1, Acad8, Mdm4, Abca7, 1810030O07Rik, Cept1, Rreb1, Pcf11, Nudt5, Megf11, Fhdc1, Spag5, Mogs, Shtn1, Ptpn2, Usp3, Usf1, Mtfr2, Lsmem1, Mill1, Ints6l, Uspl1, Pi4k2b,
Zfp941, Grk2, Ccdc88c, Rasa2, Ttc19, Sytl1, Clec2d, Mss51, Orc2, Edem1, Mkrn2os, Ptbp1, Rnf149, Luc7l3, Casp8, Dmtf1l, Rslcan18, Irak4, Mreg, Zfp961, Gusb, Rc3h1, Plk1, Pole2, Prpf4b,
Nup50, Slc25a23, Fam135a, Odf2l, Slc25a17, Nfatc2ip, Abcf3, Lbhd1, Poglut1, Spdya, Hs3st3b1, Zfc3h1, Pram1, Msl3, Abca5, Fam229a, Haus8, Fhod1, Paxbp1, Ap1g2, Capza1b, Tmem41b, Pnn, Tia1, Parvg,
Pask, Adpgk, Prkx, Arhgap27, Smc6, Rbm17, Limk2, Ccdc62, Zdhhc13, Hnrnpa2b1, Tasor, Alg6, Mill2, Trim56, Clec2i, Tet3, Ezh2, Hnrnph1, Myo6, Lsm8, Stx3, Tmc6, Taok2, Ago3, Larp4b,
Zdhhc6, Angel2, Ccdc17, Sult5a1, Msantd2, 3110001I22Rik, Ccnl2, Cd46, Mapk13, Tmem179b, Ikzf3, Zcchc8, Etnk1, Zbtb40, Ccdc18, Ankrd49, Arfip2, Maskbp3, Mta2, Nktr, Usp45, Tdg, Esr2, Ikbkb, Slc8b1,
Pcnx3, Gps2, Zfp78, Mpzl3, Pbx4, Hypk, Zfp655, Cnpy2, AU040320, Tmem243, Rnf32, Sltm

Transcription factor: Nfe2l3 (nuclear factor, erythroid derived 2, like 3)
